response to insulin
Rattus norvegicus, Gene Ontology annotations

Any process that results in a change in state or activity of a cell or an organism (in terms of movement, secretion, enzyme production, gene expression, etc.) as a result of an insulin stimulus. Insulin is a polypeptide hormone produced by the islets of Langerhans of the pancreas in mammals, and by the homologous organs of other organisms.

Identifier: GO:0032868
Synonyms: response to insulin stimulus
Parent terms: is a response to peptide hormone
Child terms with annotated genes: cellular response to insulin stimulus (212)
Aspect: biological process
Evidence codes: IBA biological aspect of ancestor; IDA direct assay; IEA electronic annotation; IEP expression pattern; IMP mutant phenotype; ISO sequence orthology; ISS sequence or structural similarity; TAS traceable author statement

Genes annotated directly (104):
- Runx2 (RUNX family transcription factor 2): involved in, IEP PMID:20818503
- Max (MYC associated transcriptional regulator X): involved in, IEP PMID:10072196
- Aanat (aralkylamine N-acetyltransferase): involved in, IDA PMID:18048060
- Retn (resistin): involved in, IMP PMID:15191360; IBA
- Gsk3b (glycogen synthase kinase 3 beta): involved in, IEP PMID:16934435
- Twist2 (twist family bHLH transcription factor 2): involved in, IEP PMID:20818503
- Khk (ketohexokinase): involved in, IDA PMID:6088170
- Sorbs1 (sorbin and SH3 domain containing 1): involved in, IEP PMID:14525909
- Kcnn4 (potassium calcium-activated channel subfamily N member 4): involved in, IEP PMID:21463632
- Adm (adrenomedullin): involved in, IEP PMID:17327422
- Igfbp3 (insulin-like growth factor binding protein 3): involved in, IEP PMID:8776722
- Hadh (hydroxyacyl-CoA dehydrogenase): involved in, IEP PMID:7050060
- Tlr2 (toll-like receptor 2): involved in, IEP PMID:16740310
- Ggh (gamma-glutamyl hydrolase): involved in, IDA PMID:7503769
- Sp7 (Sp7 transcription factor): involved in, IEP PMID:20818503
- Col1a1 (collagen type I alpha 1 chain): involved in, IEP PMID:20818503
- Alpl (alkaline phosphatase, biomineralization associated): involved in, IEP PMID:20818503
- Gfpt1 (glutamine fructose-6-phosphate transaminase 1): involved in, IEP PMID:7589852
- Fos (Fos proto-oncogene, AP-1 transcription factor subunit): involved in, IEP PMID:20818503
- Cartpt (CART prepropeptide): involved in, IEP PMID:27338624; IEP PMID:30649980
- Socs3 (suppressor of cytokine signaling 3): involved in, IEP PMID:15192048
- Nppa (natriuretic peptide A): involved in, IEP PMID:16828931
- Ctsk (cathepsin K): involved in, IEP PMID:20818503
- Apoe (apolipoprotein E): involved in, IEP PMID:22691999
- Tnfsf10 (TNF superfamily member 10): involved in, IEP PMID:17352408
- Galp (galanin-like peptide): involved in, IEP PMID:15111492
- Srsf4 (serine and arginine rich splicing factor 4): involved in, IEP PMID:11283022
- Uprt (uracil phosphoribosyltransferase homolog): involved in, IEP PMID:3907307
- Slc2a1 (solute carrier family 2 member 1): involved in, IEP PMID:12399425; IBA
- Abcc8 (ATP binding cassette subfamily C member 8): involved in, IEP PMID:18084728
- Inpp5k (inositol polyphosphate-5-phosphatase K): acts upstream of or within, ISO | involved in, IEA
- Srebf1 (sterol regulatory element binding transcription factor 1): involved in, TAS PMID:11090130
- Il10 (interleukin 10): involved in, IEP PMID:18791499
- Dlx2 (distal-less homeobox 2): involved in, IEP PMID:20818503
- Grb10 (growth factor receptor bound protein 10): involved in, IDA PMID:11223174
- Cat (catalase): involved in, IEP PMID:20465785
- Mif (macrophage migration inhibitory factor): involved in, IEP PMID:12435855
- G6pc1 (glucose-6-phosphatase catalytic subunit 1): involved in, IEP PMID:27366200
- Bcl2 (BCL2, apoptosis regulator): involved in, IEP PMID:18758938
- Foxo1 (forkhead box O1): acts upstream of or within, ISO | involved in, IEP PMID:20501667
- Pik3r1 (phosphoinositide-3-kinase regulatory subunit 1): involved in, IDA PMID:16150536
- Srsf5 (serine and arginine rich splicing factor 5): involved in, IEP PMID:11283022; IDA PMID:15684423
- Pdgfb (platelet derived growth factor subunit B): involved in, IEP PMID:12606528
- Tlr4 (toll-like receptor 4): involved in, IEP PMID:16740310
- Cyp11b2 (cytochrome P450, family 11, subfamily b, polypeptide 2): involved in, IEP PMID:16043663
- Oprk1 (opioid receptor, kappa 1): involved in, IDA PMID:10995763; IEP PMID:9645969
- Cckbr (cholecystokinin B receptor): involved in, IEP PMID:15161757
- Egr2 (early growth response 2): involved in, IMP PMID:12970165
- Cad (carbamoyl-phosphate synthetase 2, aspartate transcarbamylase, and dihydroorotase): involved in, IDA PMID:3311028
- Insr (insulin receptor): involved in, IEP PMID:12435589; IEP PMID:1280238; IEP PMID:18923314
- Hmgb1 (high mobility group box 1): involved in, IEP PMID:15192048
- Ppara (peroxisome proliferator activated receptor alpha): involved in, IMP PMID:16183630
- Tnfrsf11a (TNF receptor superfamily member 11A): involved in, IEP PMID:20818503
- Akt2 (AKT serine/threonine kinase 2): involved in, IDA PMID:15684423; IEP PMID:18335029
- Fga (fibrinogen alpha chain): involved in, IEP PMID:4211972
- Rela (RELA proto-oncogene, NF-kB subunit): involved in, IEP PMID:18500427
- Nr3c1 (nuclear receptor subfamily 3, group C, member 1): involved in, IEP PMID:16646523
- Kbtbd2 (kelch repeat and BTB domain containing 2): acts upstream of or within positive effect, ISO
- Cela2a (chymotrypsin like elastase 2A): involved in, ISS; ISO
- Insig2 (insulin induced gene 2): involved in, IEP PMID:16222032
- Lep (leptin): acts upstream of or within, ISO | involved in, IBA
- Rps6kb1 (ribosomal protein S6 kinase B1): involved in, IEP PMID:15908181; IEP PMID:16565309; IMP PMID:18952604; IEA
- Igf1r (insulin-like growth factor 1 receptor): involved in, IEP PMID:19008912
- Ptprn (protein tyrosine phosphatase, receptor type, N): involved in, IEP PMID:12351437
- Gcnt1 (glucosaminyl (N-acetyl) transferase 1): involved in, IEP PMID:7560067
- Il6 (interleukin 6): involved in, IEP PMID:19373130
- Rspo1 (R-spondin 1): involved in, IEP PMID:30649980
- Jun (Jun proto-oncogene, AP-1 transcription factor subunit): involved in, IEP PMID:20818503
- Si (sucrase-isomaltase): involved in, IEP PMID:9585003
- Ccl5 (C-C motif chemokine ligand 5): involved in, IEP PMID:12435855
- Sesn3 (sestrin 3): acts upstream of or within, ISO | involved in, ISO
- Pfkfb1 (6-phosphofructo-2-kinase/fructose-2,6-biphosphatase 1): involved in, IEP PMID:8131849
- Bglap (bone gamma-carboxyglutamate protein): involved in, IEP PMID:20818503
- Ar (androgen receptor): involved in, IEP PMID:15596216
- Srsf6 (serine and arginine rich splicing factor 6): involved in, IEP PMID:11283022
- Pln (phospholamban): involved in, IEP PMID:22185592
- Got2 (glutamic-oxaloacetic transaminase 2): involved in, IEP PMID:23743348
- Agrp (agouti related neuropeptide): involved in, IEP PMID:11179781
- Acp5 (acid phosphatase 5, tartrate resistant): involved in, IEP PMID:20818503
- Ache (acetylcholinesterase): involved in, IDA PMID:19347982
- Icam1 (intercellular adhesion molecule 1): involved in, IEP PMID:18791499
- Rps6 (ribosomal protein S6): involved in, IDA PMID:17957382
- Shc1 (SHC adaptor protein 1): involved in, IEP PMID:11954667
- Eif6 (eukaryotic translation initiation factor 6): involved in, ISS; ISO
- Gal (galanin and GMAP prepropeptide): involved in, IEP PMID:8738309
- Pck1 (phosphoenolpyruvate carboxykinase 1): involved in, ISO; ISS PMID:14764811
- Cyp27b1 (cytochrome P450, family 27, subfamily b, polypeptide 1): involved in, IDA PMID:3295473
- Fabp3 (fatty acid binding protein 3): involved in, IEP PMID:7744030
- Pnmt (phenylethanolamine-N-methyltransferase): involved in, IEP PMID:15677399
- Pkm (pyruvate kinase M1/2): involved in, IEP PMID:7929251
- Hsd11b2 (hydroxysteroid 11-beta dehydrogenase 2): involved in, IEP PMID:9495277
- Cyp51 (cytochrome P450, family 51): involved in, IEP PMID:10876162
- Abcg2 (ATP binding cassette subfamily G member 2): involved in, IEP PMID:28679589
- Prkcq (protein kinase C, theta): involved in, IEP PMID:7755564
- Lyn (LYN proto-oncogene, Src family tyrosine kinase): involved in, IEP PMID:12089355
- Otc (ornithine transcarbamylase): involved in, IEP PMID:9628242
- Rasa1 (RAS p21 protein activator 1): involved in, IEP PMID:11208545
- Foxa2 (forkhead box A2): involved in, IEP PMID:19433262
- Ucp3 (uncoupling protein 3): involved in, IEP PMID:10868941
- Cyp2b1 (cytochrome P450, family 2, subfamily b, polypeptide 1): involved in, IEP PMID:17015271
- Cited1 (Cbp/p300 interacting transactivator with ED-rich tail 1): involved in, ISS; ISO
- Hmgcs2 (3-hydroxy-3-methylglutaryl-CoA synthase 2): involved in, IEP PMID:9143333
- Abcc5 (ATP binding cassette subfamily C member 5): involved in, IEP PMID:17762165
- Bdh1 (3-hydroxybutyrate dehydrogenase 1): involved in, IEP PMID:16050948

Genes annotated directly: involved in, IEA; ISO (4):
Egr1, Ghrhr, Trpv4, Zbtb7b

Genes annotated directly: acts upstream of or within, ISO (29):
Abcc2, Acvr1c, Ahdc1, Arv1, Ccdc92, Cd101, Cd2ap, Cp, Epm2aip1, Errfi1, Gpr82, Hadha, Hmga1, Igfbp1, Inppl1, Kcnj8, Klf15, Mc4r, Mir423, Mtor, Prlh, Rbp4, Scap, Scly, Sesn2,
Slc27a1, Stxbp3, Vgf, Vps13c

Genes annotated directly: involved in, ISO (12):
- Cry1 (cryptochrome circadian regulator 1)
- Cry2 (cryptochrome circadian regulator 2)
- Enpp1 (ectonucleotide pyrophosphatase/phosphodiesterase 1)
- Irs1 (insulin receptor substrate 1)
- Kcnq1 (potassium voltage-gated channel subfamily Q member 1)
- Mapk14 (mitogen activated protein kinase 14)
- Meak7 (MTOR associated protein MEAK7)
- Ogt (O-linked N-acetylglucosamine (GlcNAc) transferase)
- Sirt1 (sirtuin 1)
- Sort1 (sortilin 1)
- Tsc1 (TSC complex subunit 1)
- Zbed3 (zinc finger, BED-type containing 3)

Further genes annotated to more specific terms (181):
Acsl5, Acsl6, Adipoq, Ahsg, Akt1, Akt3, Alas1, Aldob, Apc, Apobec1, Appl1, Aprt, Azgp1, Bcar1, Bcar3, Blvra, C2cd5, Ca3, Capn10, Cav2, Cbs, Ccl2, Ccnd2, Cd36, Cd36l1,
Cdk2, Ceacam1, Cflar, Clasp2, Col6a1, Cpeb1, Cpeb2, Csrp3, Cyfip1, Dennd4c, Dlc1, Dnai1, Dpep1, Drd1, Eef2k, Eif4ebp1, Eif4ebp2, Eprs1, Erbb3, Fbp1, Fer, Foxc2, Foxe1, Foxo4, Gck,
Gclc, Gh1, Ghr, Ghsr, Got1, Gpam, Gpld1, Gpt, Gpt2, Grb14, Grb2, Gsk3a, Gstp1, H2az1, Hdac9, Hif1a, Hnrnpk, Hprt1, Hras, Hsd3b1, Igf1, Igf2, Inhbb, Ins1, Ins2,
Insig1, Insrr, Irs2, Irs3, Irs4, Kat2b, LOC120102490, LOC134486712, Lpin1, Lpin2, Map2k1, Mapk1, Mapk3, Mapkap1, Mtcl2, Muc4, Mup4l1, Myc, Myo5a, Ndel1, Nos3, Nr1h3, Obp2a, Otop1, Pak1,
Parp1, Pax6, Pcsk9, Pde3b, Pdk2, Pdk4, Pdpk1, Phip, Pik3ca, Pik3r2, Pik3r3, Pklr, Pkml1, Pla2g1b, Pnpla3, Pou4f2, Pparg, Ppat, Ppp2ca, Prkcd, Prkci, Prkcz, Prkdc, Pten, Ptpn1,
Ptpn2, Ptpra, Rab10, Rab13, Rab31, Rab8a, Raf1, Rarres2, Rasgrf1, Rb1, Rhoq, Rpe65, Rxra, Serpine1, Sgcb, Sgk1, Sh2b2, Sik2, Slc22a12, Slc25a33, Slc27a4, Slc29a2, Slc2a4, Slc2a8, Slc39a14,
Slc9a1, Smarcc1, Socs7, Sos1, Sos2, Sp1, Src, Srd5a1, Star, Stat1, Stat4, Stxbp4, Syap1, Tat, Tbc1d4, Trarg1, Trib3, Tsc2, Ube2b, Uchl3, Ucp2, Usf1, Vamp2, Vldlr, Wdr6,
Wdtc1, Xbp1, Ywhag, Zdhhc7, Zfp106, Zfp36l1
